Disease: thyroid dyshormonogenesis 6
Species: Mus musculus
Database: Alliance of Genome Resources disease annotations
Description: A familial thyroid dyshormonogenesis that has material basis in homozygous or compound heterozygous mutation in DUOX2 on chromosome 15q21.1.
Identifier: DOID:0112189
Synonyms: congenital hypothyroidism due to dyshormonogenesis 6; DUOX2-RELATED CONDITION; DUOX2-RELATED DISORDERS; genetic defect in thyroid hormonogenesis 6; TDH6
Parent terms: is a autosomal recessive disease; is a familial thyroid dyshormonogenesis
Evidence codes: IEA electronic annotation

Associated genes (1):
- Duox2 (dual oxidase 2): implicated via orthology, IEA based on DUOX2 (Hsa)
